protein guanylyltransferase activity
Sus scrofa, Gene Ontology annotations

Catalysis of the reaction: GTP + protein = diphosphate + guanylyl-protein; mediates the addition of an guanylyl (guanosine 5'-monophosphate; GMP group) to specific residues of target proteins.

Identifier: GO:0044600
Parent terms: is a guanylyltransferase activity
Aspect: molecular function
Evidence codes: IBA biological aspect of ancestor; IEA electronic annotation

Genes annotated directly (2):
- RTCB (RNA 2',3'-cyclic phosphate and 5'-OH ligase): contributes to, IEA
- TSLIG1 (tRNA splicing ligase complex subunit 1): contributes to, IBA | enables, IEA
